# superoxide dismutase copper chaperone activity (GO:0016532)

Organism: Mus musculus
Source: miEAA, GO Annotations indirect mature

microRNAs (9):
mmu-miR-124-3p, mmu-miR-15a-5p, mmu-miR-1b-5p, mmu-miR-466b-3p, mmu-miR-466c-3p, mmu-miR-466f-3p, mmu-miR-466m-3p, mmu-miR-466o-3p, mmu-miR-466p-3p
